Organism: Homo sapiens
Source: TFLink, small- and large-scale evidence

Targets (3501):
A2ML1 AAAS AADAT AAGAB AAR2 AARS1 AARS2 AASDH ABCA3 ABCB7 ABCC4 ABHD17B ABHD17C ABHD2 ABHD3 ABI2 ABL2 ABT1 ABTB3 ACAA1 ACADM ACAT2 ACBD4 ACKR3 ACO2
ACOT7 ACOX3 ACSBG1 ACTB ACTG1 ACTL6A ACTL6B ACTR3 ACTR8 ACVR1 ACYP2 ADAM28 ADAM9 ADAMTS17 ADAMTS6 ADAMTSL5 ADAP1 ADARB1 ADARB2 ADAT2 ADCY7 ADD3 ADGRE2 ADGRG7 ADGRL1
ADGRV1 ADIPOR1 ADIPOR2 ADNP ADPRHL1 ADPRS AEBP2 AFDN AFF1 AFF3 AFG2A AFG2B AGAP1 AGBL5 AGPAT3 AGPAT4 AGT AHCYL2 AHDC1 AHI1 AHR AHSG AIDA AIG1 AIRIM
AJUBA AK2 AK3 AK5 AK6 AKAP10 AKAP13 AKAP19 AKAP7 AKR1A1 AKR1B15 AKR1C1 AKR1E2 ALAD ALDH1A2 ALDH5A1 ALDOC ALG1 ALG10 ALG10B ALG13 ALG3 ALG5 ALG8 ALKAL2
ALKBH1 ALKBH3 ALPL ALS2 AMD1 AMMECR1 AMN1 AMPD3 ANAPC1 ANAPC13 ANGPTL4 ANGPTL8 ANK2 ANK3 ANKEF1 ANKFY1 ANKHD1 ANKHD1-EIF4EBP3 ANKMY2 ANKRA2 ANKRD11 ANKRD13A ANKRD28 ANKRD36 ANKRD36B
ANKRD36C ANKRD46 ANKRD60 ANP32B ANP32E ANXA1 ANXA2 ANXA3 AOPEP AP1AR AP1G1 AP1G2 AP1S2 AP2S1 AP3B1 AP3M2 AP3S2 APBA1 APBA3 APBB2 APH1B API5 APLF APLP2 APOBEC3C
APOBEC3D APOLD1 APOOL APP APPL2 APTX AQP7 AQR ARCN1 AREG ARFGEF2 ARHGAP1 ARHGAP17 ARHGAP18 ARHGEF1 ARHGEF12 ARHGEF2 ARID1A ARID1B ARID2 ARID4A ARID5B ARIH1 ARL1 ARL14EP
ARL15 ARL4A ARL5A ARL6IP1 ARL6IP6 ARMC1 ARMCX2 ARMH3 ARMH4 ARPC1A ARPC5 ARPC5L ARRDC2 ARRDC4 ARSG ARVCF ASAH1 ASAP3 ASB1 ASB3 ASB7 ASCC2 ASDURF ASF1B ASH1L
ASH2L ASNSD1 ASPHD2 ASXL1 ATAD2 ATAD3A ATAD5 ATF2 ATF3 ATF4 ATF5 ATF7-NPFF ATF7IP ATF7IP2 ATG16L1 ATG5 ATL2 ATM ATP1B2 ATP23 ATP2B1 ATP2C1 ATP5F1B ATP5MC2 ATP5MC3
ATP5MF ATP5MF-PTCD1 ATP5MJ ATP6AP2 ATP6V0C ATP6V1D ATP8A1 ATRN ATRX ATXN2L AUP1 AURKAIP1 AUTS2 AVL9 AXDND1 AZIN1 AZIN2 B3GAT3 B4GALT5 B4GALT6 B4GAT1 B9D1 BACE2 BAG3 BAG5
BAIAP2 BANF1 BANK1 BANP BAZ2A BBC3 BBOX1 BBS1 BBS12 BBS4 BBX BCAR3 BCAS4 BCDIN3D BCHE BCKDK BCL2A1 BCL2L13 BCL2L2 BCL9L BCLAF1 BECN1 BFSP1 BICDL1 BICRAL
BIN3 BIRC3 BIRC5 BIRC6 BIRC7 BKGD BLCAP BLMH BLOC1S1 BLOC1S2 BLOC1S5 BLOC1S5-TXNDC5 BLOC1S6 BMERB1 BMF BMI1 BMP2K BMPR2 BMS1 BNIP1 BOD1 BOD1L1 BOK BOP1 BORA
BORCS5 BPGM BPHL BPTF BRAF BRCA1 BRD2 BRD7 BRF2 BRIP1 BRIX1 BRMS1 BROX BRPF1 BRPF3 BRSK2 BRWD1 BSCL2 BSG BSN BTAF1 BTD BTG1 BTG3 BTK
BTN2A2 BUB3 BUD13 BZW2 C11orf96 C11orf98 C12orf57 C13orf42 C14orf119 C17orf58 C17orf75 C18orf54 C19orf25 C19orf38 C19orf48P C1D C1GALT1 C1GALT1C1L C1orf105 C1orf74 C1QBP C1QTNF6 C2 C21orf58 C21orf91
C22orf46P C2CD4A C2CD5 C2orf42 C2orf78 C3 C3orf86P C5 C5orf34 C6orf120 C6orf52 C9 C9orf85 CA11 CA8 CAB39 CABIN1 CABLES2 CACHD1 CACNA1A CACNB2 CADM2 CAGE1 CALB1 CALCOCO1
CALM1 CALM2 CALM3 CALN1 CALR CAMK2G CAMKMT CAMTA2 CANT1 CAP2 CAPN7 CAPN8 CAPRIN1 CAPS2 CARD16 CARD8 CARHSP1 CARMIL1 CARS2 CASC3 CASP2 CASS4 CASTOR3P CBFA2T2 CBLN2
CBLN3 CBX3 CBX5 CC2D1A CCAR2 CCDC107 CCDC121 CCDC127 CCDC137 CCDC138 CCDC144NL CCDC150 CCDC174 CCDC25 CCDC43 CCDC50 CCDC59 CCDC6 CCDC66 CCDC7 CCDC77 CCDC80 CCDC85C CCDC88A CCDC88B
CCDC9 CCDC92 CCDC93 CCDC97 CCL4 CCL5 CCN1 CCN2 CCNC CCND3 CCNE1 CCNG1 CCNG2 CCNI CCNL2 CCNT1 CCPG1 CCR1 CCSER2 CCT4 CCT6A CCZ1 CCZ1B CD226 CD274
CD28 CD37 CD4 CD59 CD68 CD69 CDC16 CDC20 CDC23 CDC25C CDC26 CDC27 CDC40 CDC42SE1 CDC42SE2 CDC45 CDCA2 CDCA5 CDCA7 CDCA8 CDH23 CDH24 CDIP1 CDIPT CDK10
CDK11A CDK11B CDK13 CDK5R1 CDK5RAP1 CDK6 CDK8 CDKAL1 CDKL3 CDKN1B CDKN2AIP CDKN2B CDKN2C CDR2 CDV3 CEBPG CEBPZOS CELA2A CELF1 CENPA CENPBD1P CENPC CENPK CENPP CENPU
CENPW CEP126 CEP128 CEP170 CEP192 CEP250 CEP44 CEP57 CEP76 CEP95 CEPT1 CERS2 CERS6 CES1 CETN3 CFAP157 CFAP20 CFAP276 CFAP298 CFAP298-TCP10L CFAP36 CFAP43 CFAP53 CFD CFL1
CFL2 CGB1 CGN CHAC1 CHAC2 CHCHD1 CHCHD2 CHCHD3 CHCHD5 CHCHD7 CHCT1 CHD1L CHD2 CHI3L2 CHMP1B CHMP2A CHMP3 CHMP4A CHMP4B CHMP7 CHRNA1 CHRNA2 CHRNA6 CHRNA7 CIAO1
CIAPIN1 CIB1 CIRBP CISD1 CISD3 CITED2 CITED4 CKAP2L CKAP5 CLASP1 CLCC1 CLEC16A CLEC17A CLEC2D CLEC4C CLECL1 CLGN CLIC4 CLIP1 CLMN CLN3 CLP1 CLPTM1 CLPX CLTA
CLTC CLUH CMBL CMC1 CMPK2 CMTM3 CNBD2 CNDP2 CNIH2 CNN2 CNOT1 CNOT7 CNOT8 CNP CNPPD1 CNPY3 CNPY4 CNTNAP2 CNTRL COA1 COA6 COA7 COA8 COBLL1 COG1
COG3 COG4 COIL COL1A1 COL23A1 COL8A2 COMMD1 COMMD10 COMMD2 COMMD3 COMMD4 COPB1 COPE COPG2 COPRS COPS4 COPS5 COPS7B COPZ1 COQ10B COQ2 COQ4 COQ9 CORO6 COX16
COX17 COX20 COX5A COX6B1 COX7A2 CP CPAMD8 CPAP CPEB4 CPED1 CPLANE1 CPLANE2 CPLX1 CPNE1 CPPED1 CPS1 CPSF4 CR2 CRACD CRADD CRAMP1 CREB1 CREB3L3 CREBRF CREBZF
CREG1 CRELD1 CREM CRIM1 CRISP2 CRK CRLF1 CRLF2 CRLS1 CRTC1 CRTC2 CRYM CSKMT CSNK1D CSNK1E CSNK1G3 CSNK2A1 CSNK2A2 CSNK2B CSRNP2 CSRNP3 CSTF2T CSTPP1 CTDNEP1 CTDSPL2
CTIF CTNNA2 CTNNA3 CTNNB1 CTNND1 CTSA CTSB CTSD CTSZ CTTN CUL2 CUX1 CWC15 CWC25 CWC27 CWF19L1 CXCL16 CXCR3 CXCR5 CYCS CYP27A1 CYP2C18 CYP2E1 CYP51A1 CYSRT1
CYSTM1 CYTH1 CYTIP DAAM1 DAB2 DAD1 DALRD3 DAXX DBF4B DBNDD2 DCAF10 DCAF11 DCAF5 DCAF6 DCAKD DCBLD1 DCBLD2 DCP2 DCTN1 DCTN3 DCUN1D3 DCXR DDB1 DDIT3 DDR1
DDR2 DDX1 DDX17 DDX19B DDX21 DDX31 DDX39B DDX3X DDX49 DDX5 DDX50 DDX51 DDX54 DDX55 DEF8 DEK DEMA1 DENND2B DENND2D DENND4B DENND4C DEPDC1B DEPP1 DERL2 DESI1
DGKE DGUOK DHFR DHFR2 DHPS DHRS1 DHRS2 DHX32 DHX36 DIDO1 DIMT1 DIPK1A DLAT DLG5 DLST DMAP1 DMXL2 DNA2 DNAAF1 DNAAF10 DNAAF6 DNAAF9 DNAH14 DNAH3 DNAI4
DNAJA1 DNAJB1 DNAJB12 DNAJB4 DNAJC11 DNAJC14 DNAJC19 DNAJC2 DNAJC21 DNAJC24 DNAJC4 DNAL1 DNER DNHD1 DNM2 DNMT3A DOCK2 DOCK3 DOCK6 DOCK8 DOHH DOLPP1 DPF3 DPP9 DPY19L4
DPY30 DPYD DR1 DRAM2 DRC3 DRC8 DRC9 DST DSTYK DTD2 DTHD1 DTNB DTWD1 DTWD2 DUS3L DUSP1 DUSP14 DUSP15 DUSP16 DUSP2 DUSP3 DYNC1I2 DYNC2I1 DYNLL1 DYNLT1
DYNLT2 DYRK1A DYSF E2F6 E2F7 E4F1 EAF1 EAPP EARS2 EBAG9 EBP ECD ECE1 ECE2 ECHDC1 ECI2 ECT2 EDEM1 EED EEF1A1 EEF1AKMT4 EEF1AKMT4-ECE2 EEF1D EEF1E1 EEF1E1-BLOC1S5
EEF1G EEF2 EEFSEC EEIG2 EFCAB13 EFCAB7 EFEMP2 EFHB EFHC1 EFHD2 EGFL7 EGR1 EGR2 EHBP1 EHMT1 EID1 EIF1 EIF1AD EIF1AX EIF1AY EIF1B EIF2A EIF2B3 EIF2S1 EIF2S2
EIF3B EIF3D EIF3E EIF3F EIF3H EIF4A1 EIF4A2 EIF4B EIF4G2 EIF5 EIF6 ELAC2 ELAPOR1 ELK3 ELK4 ELL ELL3 ELOVL5 ELP3 ELP5 EMC3 EMC7 EME1 EMILIN2 EML1
EML4 EML5 EMX1 ENC1 ENHO ENO1 ENPP1 ENPP3 ENTPD2 ENTPD6 ENTREP1 EOGT EOLA1 EP300 EPAS1 EPB41 EPB41L4B EPB41L5 EPC1 EPHX4 EPM2A EPM2AIP1 EPOR ERCC1 ERCC6L2
ERH ERI2 ERMAP ERMARD ERMP1 ESCO2 ESR2 ESRRB ESYT1 ESYT2 ETAA1 ETFA ETFBKMT ETFDH ETHE1 ETS1 ETS2 EVI5L EVL EXD2 EXOC1 EXOC4 EXOSC1 EXOSC3 EXOSC6
EXOSC8 EXOSC9 EXT1 EXTL2 EYA3 FAABTP FADS1 FAH FAM117A FAM133B FAM135A FAM13A FAM149B1 FAM162A FAM174B FAM177A1 FAM178B FAM185A FAM194C FAM20A FAM20B FAM217B FAM227B FAM228A FAM228B
FAM241B FAM50B FAM53C FAM76B FAM89A FAM8A1 FANCA FANCC FANK1 FAR1 FARSA FASN FASTKD1 FBRSL1 FBXL12 FBXL14 FBXO24 FBXO30 FBXO33 FBXO34 FBXO36 FBXO45 FBXO48 FBXO8 FBXO9
FBXW7 FCHSD2 FCRL5 FDFT1 FDX2 FEM1B FERRY3 FGF13 FH FHL3 FIRRM FIS1 FKBP3 FKBP4 FKBP5 FKSG62 FLAD1 FLNC FLT3LG FMC1 FN1 FN3KRP FNDC3A FNIP1 FOCAD
FOS FOSB FOXA1 FOXA2 FOXJ3 FOXK1 FOXN3 FOXO3 FOXP1 FOXQ1 FRA10AC1 FRAT1 FREM1 FRG1 FRMD4B FRY FSCN1 FST FSTL4 FTCD FTL FUS FUZ FXN FYN
FYTTD1 FZD1 FZD9 G2E3 G3BP1 G3BP2 G6PD GABARAP GABPB1 GABPB2 GABRB3 GABRE GADD45A GADD45B GADD45G GALK1 GALNT11 GALNT17 GALNT2 GALNT8 GANAB GANC GAPDH GAREM1 GARNL3
GART GATA5 GATAD2B GATB GATC GATM GBA1 GBE1 GBP5 GCFC2 GCLC GCLM GCNT2 GDA GDAP1 GDAP1L1 GDF11 GDF15 GDF5 GDI1 GDPD1 GDPGP1 GEMIN2 GEMIN6 GET1
GFI1B GFM2 GGA1 GGCT GGPS1 GIGYF2 GIN1 GINS1 GINS3 GLE1 GLI1 GLIPR2 GLIS2 GLS GLUL GLYCTK GMFB GMNN GMPR GNA13 GNAO1 GNAS GNB1L GNB2 GNG7
GNL1 GOLGA3 GOLGA8B GOLPH3L GOLT1B GORASP1 GOSR1 GOSR2 GOT1 GP6 GPANK1 GPATCH3 GPBP1 GPBP1L1 GPHN GPHRA GPHRB GPN1 GPNMB GPR107 GPR146 GPR155 GPR160 GPR162 GPR18
GPSM1 GPT2 GPX1 GPX2 GRB7 GRIK4 GRIPAP1 GRK2 GSAP GSKIP GSN GSPT1 GSS GSTA4 GSTCD GSTM2 GSTM3 GSTM4 GTF2A1 GTF2A2 GTF2B GTF2H2C GTF2H4 GTF2I GTF3C3
GTPBP10 GTPBP4 GUSB GYPB GYPE GZF1 H1-10 H1-2 H1-3 H1-4 H1-5 H2AC1 H2AC11 H2AC12 H2AC14 H2AC20 H2AC21 H2AC25 H2AC4 H2AC6 H2AC7 H2AJ H2AX H2AZ1 H2AZ2
H2BC1 H2BC11 H2BC12 H2BC13 H2BC14 H2BC15 H2BC17 H2BC18 H2BC21 H2BC26 H2BC3 H2BC4 H2BC5 H2BC9 H3-3A H3C1 H3C15 H4C1 H6PD HAAO HACE1 HACL1 HAPSTR1 HAUS2 HAUS4
HAUS8 HBD HBE1 HBG1 HBG2 HBP1 HBS1L HCFC1R1 HDAC11 HDAC2 HDAC4 HDAC5 HDAC7 HDAC8 HDDC2 HDDC3 HDGFL1 HDGFL2 HDLBP HEATR5A HECTD1 HECTD2 HECW1 HELLS HELQ
HELZ HEMK1 HENMT1 HERC4 HERC5 HERPUD1 HES1 HEXA HEXB HEXD HEXIM1 HIBCH HIGD1B HIGD2B HIKESHI HINFP HINT3 HIVEP2 HLA-A HLA-C HLA-DMA HLA-DMB HLA-DPA1 HLA-DRA HLA-DRB1
HMG20A HMGA1 HMGB1 HMGB2 HMGCL HMGN2 HMGN4 HMGXB3 HMGXB4 HNF1B HNRNPA1 HNRNPA2B1 HNRNPA3 HNRNPAB HNRNPDL HNRNPF HNRNPH1 HNRNPH3 HNRNPL HNRNPM HNRNPR HNRNPU HNRNPUL1 HOMER1 HOMEZ
HOXA4 HOXA6 HOXB9 HP1BP3 HPS3 HPS4 HRC HS3ST5 HS6ST1 HSD11B1L HSDL1 HSF1 HSF4 HSP90AA1 HSP90AB1 HSP90B1 HSPA13 HSPA1A HSPA1B HSPA1L HSPA5 HSPA6 HSPA8 HSPA9 HSPB1
HSPBP1 HSPD1 HSPE1 HSPE1-MOB4 HTR7 HTRA1 HTRA2 HUS1 HUWE1 HYAL2 HYCC2 HYOU1 HYPK IBTK ICA1 ICA1L ICAM1 ICE2 ID1 ID2 ID3 IDE IDH1 IDH3B IDNK
IER3 IER5 IER5L IFI27L2 IFI35 IFIT3 IFNA2 IFRD1 IFT56 IGF2BP3 IGFALS IGFBP1 IGHMBP2 IGHV3-23 IGLV4-69 IK IKBKG IKZF1 IKZF3 IKZF4 IL13RA1 IL16 IL17D IL17RC IL1R1
IL4I1 IL4R IL7R ILF2 ILRUN IMMP1L IMMT IMP3 IMP4 IMPA1 IMPACT IMPDH2 ING1 ING2 INHBE INKA2 INO80B INO80B-WBP1 INO80C INO80D INPP4A INPP4B INSR INTS10 INTS12
INTS2 INTS6 INTU IPO11 IPO13 IPO4 IPO5 IPO7 IPO9 IPPK IQCH IQCN IQGAP2 IQUB IRAG2 IRF2BP2 IRGM IRGQ IRS2 ISLR2 IST1 ISY1 ITCH ITFG2 ITGA7
ITGAL ITGAV ITGAX ITGB3BP ITGB5 ITPA ITPK1 ITPR1 ITPRID1 ITPRIP IVNS1ABP JAG1 JARID2 JMJD1C JMJD4 JPT1 JPT2 JSRP1 JUNB JUND KANSL1 KAT5 KAT6B KAT8 KATNAL1
KATNB1 KATNBL1 KBTBD13 KBTBD4 KBTBD7 KCNA6 KCNB1 KCNC3 KCNC4 KCNH2 KCNJ4 KCNK1 KCNK10 KCNK18 KCNK4 KCNS1 KCTD10 KCTD14 KCTD2 KCTD21 KCTD5 KCTD9 KDM1A KDM3A KDM3B
KDM4B KDM4D KDM5A KDM5C KDSR KGD4 KHDC4 KHNYN KIAA0319L KIAA0753 KIAA1191 KIAA1586 KIAA1671 KICS2 KIF11 KIF16B KIF1B KIF25 KIF2C KIF4B KIF5B KIF6 KIFBP KIZ KLF4
KLF6 KLHDC10 KLHDC9 KLHL20 KLHL22 KLHL24 KLHL31 KLHL32 KLHL6 KLK1 KLKB1 KMT2D KMT5A KMT5B KMT5C KNL1 KNSTRN KNTC1 KPNA2 KPNB1 KRABD2 KRAS KRR1 KRT8 KRT80
KRTAP1-5 KRTAP2-1 KRTCAP2 KYAT3 L3MBTL1 L3MBTL3 LACTB2 LAIR1 LAMA5 LAMP1 LAMP2 LAMTOR1 LAMTOR3 LAMTOR5 LANCL1 LARGE1 LASP1 LBH LBR LCA5L LDAH LDHA LDHD LDLRAD4 LEMD3
LENG8 LEO1 LEPR LEPROT LGALS3BP LGALS8 LHFPL4 LHX6 LIAS LIFR LIG3 LIMA1 LIMS1 LIN28B LIN9 LINC02898 LINS1 LIPE LIX1L LLGL1 LLGL2 LMAN1 LMBR1 LMF2 LMLN
LMNB2 LMO3 LMO4 LMO7 LMTK2 LNP1 LOC645967 LOXL3 LPXN LRAT LRBA LRCH4 LRFN4 LRIG1 LRP6 LRPAP1 LRPPRC LRRC1 LRRC2 LRRC28 LRRC47 LRRC57 LRRC8D LRRC9 LRRCC1
LRRFIP2 LRSAM1 LSG1 LSM2 LSM8 LTA4H LTB4R2 LUC7L2 LY9 LYPLA1 LYPLA2 LYRM1 LYSMD3 LZIC MACC1 MACF1 MACO1 MACROD1 MACROD2 MADCAM1 MAF1 MAFA MAGEA4 MAGEF1 MAGI1
MAGI2 MAIP1 MAN1A1 MAN2A1 MAN2A2 MAN2C1 MANBAL MANF MAP1S MAP2K3 MAP2K7 MAP3K12 MAP3K2 MAP3K3 MAP3K6 MAP3K7CL MAP4 MAP7D1 MAPK1 MAPK14 MAPK1IP1L MAPK3 MAPK6 MAPK7 MAPK8
MAPKAP1 MARCHF2 MARCHF7 MARCKSL1 MARCOL MAST1 MASTL MAT2A MAT2B MATR3 MAU2 MAZ MBD5 MBD6 MBNL3 MBTPS2 MCL1 MCM3AP MCM5 MCM8 MCM9 MCU MCUB MDGA1 MDH1
MDM2 MDM4 MDP1 MEAF6 MED12 MED13 MED13L MED14 MED16 MED22 MED23 MED24 MED25 MED28 MED29 MED6 MEF2A MEF2C MEGF9 MEIS1 MELTF MEMO1 MEPCE MERTK MET
METTL14 METTL15 METTL17 METTL18 METTL22 METTL25 METTL3 METTL6 MEX3C MFGE8 MFSD11 MGAT1 MGAT5 MGME1 MIA MIA-RAB4B MIA2 MIA3 MIB1 MICAL2 MICAL3 MICOS13 MICU3 MIDEAS MIDN
MILR1 MINDY3 MIPEP MIPOL1 MIR1915HG MIR9-1HG MISP3 MITD1 MITF MIX23 MKNK2 MLH1 MLX MMP24 MMS19 MNAT1 MNMIP1 MNS1 MOB3A MOB4 MOCS1 MOCS2 MOGS MORF4L1 MORF4L2
MORN2 MOV10 MOXD1 MPEG1 MPHOSPH6 MPND MPPED2 MPV17L MPZL3 MRAS MRFAP1 MRPL1 MRPL13 MRPL15 MRPL16 MRPL21 MRPL27 MRPL3 MRPL30 MRPL32 MRPL33 MRPL39 MRPL44 MRPL45 MRPL48
MRPL52 MRPL53 MRPL54 MRPL58 MRPL9 MRPS18A MRPS18B MRPS18C MRPS2 MRPS23 MRPS27 MRPS30 MRPS31 MRTFA MS4A1 MS4A14 MS4A7 MSANTD4 MSGN1 MSH3 MSI2 MSL1 MSLNL MT1X MTA3
MTBP MTERF2 MTERF4 MTF2 MTFR2 MTG2 MTHFD1L MTHFD2 MTHFS MTHFSD MTLN MTMR11 MTMR14 MTMR4 MTMR9 MTPAP MTRF1 MTRF1L MTRFR MTSS1 MTTP MTURN MTUS1 MUC1 MUC13
MVD MX1 MYB MYBL1 MYC MYCL MYDGF MYEOV MYG1 MYH11 MYL12A MYL12B MYL6 MYL6B MYLIP MYNN MYO1D MYO5B MYO9B MZT1 N4BP2L2 NAALAD2 NAB1 NABP1 NABP2
NAGK NANOS1 NANP NAP1L4 NAPEPLD NARF NARS2 NASP NAV2 NBAS NBPF1 NBPF12 NCAPD3 NCAPG2 NCAPH2 NCBP2 NCBP2AS2 NCDN NCK2 NCKAP1L NCOA3 NCOA5 NCOA7 NDC1 NDRG1
NDRG2 NDUFA12 NDUFA2 NDUFA7 NDUFAF1 NDUFAF3 NDUFAF7 NDUFB3 NDUFC2 NDUFS3 NDUFS4 NDUFS7 NEB NECAP1 NEDD1 NEK2 NEK4 NELFA NEO1 NET1 NEU1 NEU4 NEURL2 NEURL4 NEXN
NFAT5 NFATC2IP NFATC4 NFE2 NFE2L2 NFKB1 NFKB2 NFKBIE NFKBIZ NFS1 NFYC NGDN NGLY1 NHERF2 NHP2 NHSL1 NIBAN3 NIN NIPAL3 NKAPD1 NKD1 NKIRAS2 NKRF NLE1 NLK
NLRP1 NMD3 NME1 NME2 NMNAT1 NMT1 NNAT NOC2L NOC3L NOCT NOL10 NOL4 NOL8 NOL9 NOP10 NOP16 NOP58 NOP9 NOSIP NOTO NOTUM NPC1 NPEPPS NPFFR2 NPHP1
NPHP3 NPL NPM1 NPM3 NR1D2 NR2C2 NR2F2 NR2F6 NR5A1 NR5A2 NR6A1 NRDC NRDE2 NREP NRIP3 NRL NRP2 NSA2 NSD3 NSL1 NSMCE3 NSMCE4A NSUN3 NSUN4 NSUN6
NT5C NT5C3A NTSR2 NUBP1 NUBPL NUCB2 NUDC NUDCD3 NUDT13 NUDT21 NUDT3 NUDT6 NUDT9 NUF2 NUFIP2 NUP107 NUP133 NUP153 NUP205 NUP35 NUP42 NUP50 NUP54 NUP58 NUP62
NUP62CL NUS1 NUSAP1 NUTM1 NVL NXF1 NXT2 OAT OAZ1 OAZ3 OCIAD1 OCRL ODAD2 ODC1 ODR4 OGDH OGDHL OGFOD1 OGFRL1 OGT OIP5 OLFM3 OLFML1 ONECUT2 OR51B5
OR6Q1 ORC5 OSBP OSBPL9 OSGIN2 OSTC OTUD5 OTUD7A OTUD7B OXA1L OXLD1 P4HA1 P4HB PABPC1 PABPC4 PABPN1 PACRGL PACSIN2 PAF1 PAFAH2 PAH PAICS PAIP2 PAIP2B PAK1IP1
PAK4 PALD1 PALM PALM2AKAP2 PANK3 PAOX PAPOLG PAPPA PAPSS2 PAQR8 PARD3 PARD3B PARD6G PARK7 PARP16 PARP2 PARP4 PAXBP1 PBRM1 PBX2 PCBP1 PCBP2 PCDHA3 PCDHGB2 PCGF2
PCGF5 PCLAF PCNP PCNT PCOLCE2 PCSK1 PCSK1N PCYOX1 PCYT1A PCYT1B PDCD2 PDCD6IP PDCL PDE12 PDE4D PDE6D PDE8A PDK2 PDLIM2 PDPR PDSS1 PDZRN3 PEAK1 PECR PEG3
PELP1 PER3 PERP PET100 PEX12 PEX3 PFAS PFDN4 PFKFB3 PFKM PFN4 PGAP2 PGAP4 PGBD2 PGBD4 PGGT1B PGK1 PGPEP1L PGRMC2 PHACTR3 PHACTR4 PHAF1 PHC2 PHETA1 PHF1
PHF19 PHF23 PHF24 PHF5A PHF6 PHGDH PHLDB1 PHPT1 PHYH PI4KB PIAS1 PIDD1 PIERCE1 PIERCE2 PIGB PIGBOS1 PIGC PIGL PIGT PIH1D2 PIK3AP1 PIK3R1 PIK3R3 PIM2 PIMREG
PINK1 PIP4P1 PIP4P2 PIR PISD PITHD1 PITPNM1 PJA1 PJA2 PJVK PKIG PKM PLA2G12B PLAG1 PLAGL2 PLAT PLAUR PLCH1 PLCXD1 PLEK PLEKHA7 PLEKHA8 PLEKHG6 PLEKHH2 PLEKHM3
PLG PLK1 PLOD1 PLPP6 PLS1 PLXNB1 PMF1 PMPCB PNISR PNN PNO1 PNP PNPLA4 PNPT1 PNRC1 POC1B POC1B-GALNT4 POFUT1 POGK POGLUT1 POGZ POLA1 POLB POLDIP2 POLDIP3
POLE POLE4 POLG POLG2 POLH POLR1A POLR1G POLR1H POLR2A POLR2C POLR2H POLR2J POLR2J3 POLR2K POLR2M POLR3A POLR3B POLR3C POLR3D POLR3E POM121 POM121L2 POMZP3 POP1 POP7
POU2F3 PPAT PPCDC PPEF1 PPFIA3 PPHLN1 PPIA PPIE PPIG PPIP5K2 PPM1A PPM1B PPM1D PPM1H PPM1L PPP1R10 PPP1R11 PPP1R12A PPP1R13L PPP1R14B PPP1R15A PPP1R17 PPP1R21 PPP1R3A PPP1R3C
PPP1R42 PPP1R7 PPP2CB PPP2R1B PPP2R3C PPP3R1 PPP4R1 PPP4R3A PPP5D1P PPRC1 PPT1 PPWD1 PRC1 PRCP PRDX1 PRDX2 PRDX3 PRELID3A PREPL PRIM2 PRKAR1A PRKAR1B PRKCA PRKCE PRKCI
PRKRA PRLR PRMT1 PRMT2IP PRMT3 PROKR1 PRORP PRP4K PRPF18 PRPF39 PRPF4 PRPF40A PRPS2 PRPSAP1 PRR11 PRR13 PRR14 PRR27 PRR3 PRRC2A PRRG2 PRRT2 PRSS16 PRSS3 PSAT1
PSIP1 PSMA2 PSMA5 PSMB3 PSMB5 PSMC2 PSMD12 PSMD14 PSMD7 PSMD9 PSMF1 PSMG1 PSMG2 PSMG3 PSTK PTBP1 PTBP2 PTBP3 PTCD1 PTCD3 PTCH1 PTEN PTGER3 PTGES3 PTGR1
PTH2 PTK2 PTK2B PTK6 PTMA PTOV1 PTP4A1 PTPA PTPN12 PTPN18 PTPN2 PTPN21 PTPN4 PTPRH PTRH2 PTS PUF60 PUM2 PUM3 PUS10 PVRIG PWWP2A PXMP2 PXMP4 PYCR1
PYGB PYROXD1 QKI QNG1 QTMAN RAB11A RAB11B RAB15 RAB18 RAB27A RAB28 RAB31 RAB32 RAB37 RAB3A RAB3IL1 RAB6A RABGAP1L RABGGTB RAD1 RAD17 RAD18 RAD21L1 RAD51AP1 RAD51AP2
RAD51C RAD52 RAD54L RADIL RAF1 RAI14 RALB RALGAPA1 RALGAPA2 RANBP10 RANBP6 RANBP9 RAP2B RAPH1 RARA RASA1 RASGRP1 RAVER2 RBBP5 RBBP6 RBBP7 RBBP9 RBFOX2 RBKS RBL1
RBM12 RBM14 RBM15 RBM17 RBM25 RBM27 RBM33 RBM34 RBM39 RBM42 RBM45 RBM8A RBMX RBMXL1 RBPJ RBPJL RBX1 RC3H1 RCAN1 RCBTB2 RCC1 RCC2 RCHY1 RCOR1 RCOR3
RDH13 RECQL REL RERE RESF1 RETREG2 RETREG3 REV1 REV3L REXO4 REXO5 RFFL RFPL4B RFT1 RFWD3 RFX1 RFX2 RFX5 RGL1 RGMB RGR RGS2 RGS5 RHBDD1 RHCE
RHEB RHEX RHOA RHOB RHOBTB1 RHOC RHOF RHOH RHOJ RHOU RICTOR RIDA RIN1 RIN2 RINT1 RIOK1 RIOK2 RIOX1 RIOX2 RIT1 RITA1 RLF RMC1 RMND5A RNASE11
RNASEK RNASEK-C17orf49 RND1 RND3 RNF10 RNF103 RNF111 RNF115 RNF146 RNF187 RNF19A RNF19B RNF2 RNF20 RNF220 RNF32 RNF43 RNF6 RNFT1 RNFT2 RNLS RNPEPL1 RNPS1 ROBO1 ROCK2
ROGDI ROMO1 RPGRIP1 RPL10 RPL10A RPL11 RPL12 RPL13A RPL14 RPL18 RPL18A RPL19 RPL22L1 RPL23 RPL23A RPL24 RPL26 RPL27A RPL28 RPL29 RPL3 RPL30 RPL31 RPL32 RPL34
RPL35 RPL35A RPL36 RPL36A RPL36A-HNRNPH2 RPL37 RPL37A RPL38 RPL3L RPL4 RPL41 RPL5 RPL6 RPL7A RPL8 RPL9 RPLP0 RPLP1 RPN1 RPP21 RPP25 RPRD1A RPS11 RPS12 RPS13
RPS14 RPS18 RPS19 RPS2 RPS20 RPS24 RPS26 RPS27 RPS28 RPS3 RPS3A RPS4X RPS5 RPS7 RPS8 RPS9 RPSA RPUSD2 RRAGB RRM2 RRM2B RRN3 RRP15 RRS1 RSAD1
RSAD2 RSBN1 RSPH3 RTCB RTF2 RTL10 RTP4 RTTN RUBCN RUFY2 RUMY1 RUMY2 RUSF1 RWDD2B RWDD4 RYK S100A16 SACK1D SAMD3 SAMD4B SANBR SAP18 SARDH SART1 SASH1
SAT1 SATB2 SAV1 SCAF11 SCAI SCAMP3 SCAMP5 SCAND1 SCARB1 SCFD1 SCGB2A1 SCGB2B2 SCN8A SCNN1A SCP2 SDC2 SDCBP2 SDCCAG8 SDE2 SDF2 SDHA SDHD SDR39U1 SEC13 SEC22B
SEC23A SEC24A SEC24B SEC24C SEH1L SELENBP1 SELENOP SELENOW SEM1 SEMA6A SENP1 SEPTIN11 SEPTIN2 SEPTIN9 SERAC1 SERGEF SERINC4 SERP1 SERPINA1 SERPINB10 SERPINB9 SERTAD2 SET SETD5 SETD7
SETD9 SETDB1 SF3A3 SF3B1 SF3B3 SF3B6 SFPQ SFR1 SFT2D1 SFT2D2 SFT2D3 SFXN2 SFXN5 SGF29 SGK1 SGK3 SGMS2 SGTA SH2D2A SH3BGR SH3BGRL2 SH3BGRL3 SH3PXD2B SH3RF1 SH3RF2
SH3TC1 SHANK2 SHARPIN SHC4 SHCBP1 SHCBP1L SHMT2 SIPA1 SIPA1L1 SIRT4 SIRT5 SIRT7 SIX5 SKA2 SKI SKIL SKP1 SLAIN1 SLC12A8 SLC13A3 SLC15A4 SLC17A9 SLC19A2 SLC1A4 SLC1A5
SLC20A1 SLC22A11 SLC22A31 SLC22A5 SLC23A2 SLC25A1 SLC25A15 SLC25A24 SLC25A35 SLC25A39 SLC25A4 SLC25A46 SLC25A5 SLC25A53 SLC25A6 SLC2A1 SLC2A10 SLC2A3 SLC30A6 SLC30A7 SLC30A8 SLC35A3 SLC35B2 SLC35B3 SLC35E2A
SLC35E4 SLC35F1 SLC35F5 SLC37A2 SLC38A1 SLC38A2 SLC39A10 SLC39A11 SLC39A14 SLC39A3 SLC39A9 SLC3A2 SLC41A2 SLC44A1 SLC4A1AP SLC60A2 SLC6A6 SLC71A1 SLC75A1 SLC7A1 SLC7A11 SLC7A7 SLC9A1 SLC9A7 SLCO2B1
SLF1 SLFN11 SLIRP SLTM SLX4IP SLX9 SMARCA2 SMARCD2 SMARCD3 SMARCE1 SMC3 SMCHD1 SMDT1 SMG1 SMG6 SMG7 SMG8 SMIM1 SMIM12 SMIM14 SMIM19 SMIM20 SMIM30 SMTN SMUG1
SNAI1 SNAP25 SNAP47 SNAPC3 SNAPC5 SNRNP27 SNRNP40 SNRNP48 SNRPA1 SNRPB SNRPB2 SNRPC SNRPD2 SNRPE SNRPF SNRPG SNTB2 SNTG2 SNU13 SNUPN SNW1 SNX11 SNX14 SNX18 SNX29
SNX30 SNX5 SNX6 SNX7 SNX8 SNX9 SOCS3 SOCS6 SOD1 SOD2 SON SORBS1 SOS1 SOS2 SOX6 SP1 SP100 SP140 SP140L SP2 SP8 SPACA5 SPAG16 SPAG7 SPATA17
SPATA4 SPATS2L SPC25 SPDYC SPEN SPHK2 SPICE1 SPIDR SPIN1 SPIN2B SPIN3 SPINK4 SPIRE2 SPOPL SPPL2A SPRED2 SPRING SPRY1 SPRY2 SPSB3 SPTBN1 SPTLC2 SPTY2D1 SQSTM1 SRA1
SRARP SRBD1 SRCAP SREK1IP1 SRF SRFBP1 SRGAP2 SRGAP2C SRGAP3 SRGN SRI SRRD SRRM1 SRSF12 SRSF2 SRSF3 SRSF6 SRSF7 SRXN1 SSB SSBP1 SSBP2 SSR3 SSX1 ST13
ST20 ST3GAL1 ST3GAL5 ST7 STAP1 STAP2 STARD6 STARD7 STARD8 STARD9 STAT1 STAT3 STAT5B STAT6 STC2 STEAP1 STEAP1B STEEP1 STIM2 STK26 STK35 STK38L STOML2 STPG1 STRA6
STRBP STRN STRN3 STT3A STX18 STX2 STX5 STX6 STX7 STXBP5 SUB1 SUCLG2 SUCO SUDS3 SUGP1 SULF1 SULT1C2 SUMF2 SUN1 SUPT5H SUPT6H SUPT7L SUPV3L1 SUSD4 SVIL
SVOP SVOPL SYF2 SYN3 SYNCRIP SYNE2 SYNE4 SYNJ2 SYNRG TACC1 TACC2 TACO1 TACSTD2 TAF10 TAF12 TAF15 TAF1B TAF1C TAF1D TAF3 TAF4 TAF5 TAF6 TAF8 TAF9
TAGLN2 TAMALIN TANK TAOK3 TAPBPL TARDBP TARS1 TARS2 TARS3 TAS1R1 TASL TATDN3 TBC1D1 TBC1D19 TBC1D22B TBC1D23 TBC1D4 TBCC TBCCD1 TBCD TBCE TBL1X TBL1XR1 TBP TBPL1
TBX2 TBXAS1 TCEA2 TCERG1 TCF12 TCF3 TCF4 TCF7L1 TCP11L2 TCTA TDP1 TDRD10 TEDC1 TENT5C TEP1 TERF2 TESC TESK1 TESPA1 TET2 TEX10 TEX14 TEX19 TEX52 TEX9
TFAM TFAP2A TFB1M TFEB TFF1 TFRC TG TGIF1 TGIF2 TGIF2-RAB5IF TGM2 TGOLN2 TGS1 THAP2 THAP6 THAP9 THEM6 THOC1 THOC6 THRB THUMPD3 TIA1 TIAL1 TICRR TIGD5
TIMM10 TIMM8B TIPARP TK2 TKFC TLCD3A TLE1 TLK1 TLR1 TLR4 TLX2 TM2D2 TM9SF4 TMBIM6 TMC6 TMCC1 TMCC2 TMCO6 TMED1 TMED2 TMED3 TMED4 TMEM100 TMEM101 TMEM106A
TMEM120B TMEM126A TMEM127 TMEM128 TMEM138 TMEM144 TMEM14B TMEM156 TMEM161B TMEM165 TMEM167A TMEM169 TMEM18 TMEM200A TMEM200B TMEM217 TMEM229B TMEM230 TMEM231 TMEM242 TMEM259 TMEM272 TMEM37 TMEM39A TMEM45A
TMEM45B TMEM50A TMEM50B TMEM68 TMEM69 TMEM87A TMEM87B TMEM94 TMEM97 TMLHE TMOD1 TMOD3 TMPO TMPRSS6 TMSB4X TMTC1 TNC TNF TNFRSF10B TNFRSF17 TNIP1 TNNI2 TNNT1 TNPO2 TNPO3
TNRC18 TNRC6B TNRC6C TNS1 TOB1 TOB2 TOLLIP TOM1L2 TOMM34 TOMM7 TOMM70 TOP1 TOP2A TOP3B TOPBP1 TOR1A TOR1AIP1 TOR1AIP2 TOR4A TOX3 TP53TG5 TPM4 TPP1 TPR TPX2
TRA2A TRAF7 TRAK1 TRAPPC11 TRAPPC12 TRAPPC9 TRBV27 TREM1 TRGV3 TRIAP1 TRIB1 TRIM16 TRIM24 TRIM28 TRIM35 TRIM36 TRIM46 TRIM5 TRIM6 TRIM6-TRIM34 TRIM69 TRIO TRIP12 TRIP4 TRIQK
TRMT10A TRMT10C TRMT11 TRMT44 TRMT6 TRMT61A TRPS1 TRUB2 TSC1 TSC22D3 TSC22D4 TSFM TSLIG2 TSLIG3B TSLIG3C TSNAXIP1 TSPAN31 TSPAN7 TTC21B TTC23 TTC28 TTC39B TTC5 TTC7A TTF1
TTI1 TTI2 TTLL12 TTLL9 TUBA1B TUBA1C TUBB2A TUBB4B TULP3 TUT1 TUT7 TVP23B TVP23C TWSG1 TXLNA TXLNB TXN2 TXNDC17 TXNDC5 TXNIP TXNRD1 TYK2 TYW3 TYW5 TZMP1
U2SURP UAP1 UBA6 UBAC2 UBAP1 UBASH3B UBB UBC UBE2B UBE2D2 UBE2E1 UBE2G1 UBE2I UBE2S UBE2T UBE2V1 UBE3B UBE3D UBE4B UBFD1 UBIAD1 UBL7 UBP1 UBR1 UBR3
UBTD1 UBXN1 UBXN11 UBXN2B UBXN6 UBXN8 UFD1 UFSP1 UGCG UGGT2 UGT2B7 ULK3 UMPS UNC45A UNG UPF1 UPF2 UPF3B UPK3BL1 UPP1 UPP2 UQCC2 UQCC5 UQCR10 UQCR11
UQCRC1 UQCRC2 USP12 USP13 USP20 USP22 USP3 USP30 USP35 USP36 USP40 USP47 USP7 USPL1 UST UTP15 UTP25 UTP3 UTP4 UTRN UVRAG UXS1 VAMP1 VAMP7 VARS2
VAT1 VAV3 VCP VCPKMT VDAC2 VEZF1 VILL VIPR1 VMA12 VMA22 VMP1 VNN2 VPS13B VPS13D VPS25 VPS26B VPS37D VPS51 VPS52 VPS72 VSNL1 VTA1 VTI1A VWA5A VWA7
VWC2L VWCE WAC WASF1 WASF2 WASHC2A WASHC3 WASHC4 WBP1 WDFY1 WDFY4 WDPCP WDR26 WDR27 WDR31 WDR53 WDR6 WDR70 WDR74 WDR75 WDR82 WDR83 WDR83OS WDR89 WDR91
WFS1 WRAP73 WSCD1 WTAP WWP2 XAB2 XIAP XPO1 XPO6 XRCC2 XRCC3 XRCC4 XRCC5 XRRA1 XXYLT1 YAE1 YAP1 YARS1 YBEY YBX1 YIF1B YJU2 YKT6 YME1L1 YPEL1
YTHDC1 YTHDF2 YWHAE YWHAQ YY1AP1 ZBBX ZBED5 ZBED6 ZBED8 ZBP1 ZBTB17 ZBTB18 ZBTB3 ZBTB33 ZBTB37 ZBTB38 ZBTB4 ZBTB45 ZBTB5 ZC3H11A ZC3H12A ZC3H13 ZC3H14 ZC3H6 ZC3H7A
ZC3H8 ZC3HAV1 ZC3HC1 ZCCHC17 ZCCHC2 ZCCHC24 ZCCHC7 ZCCHC9 ZCRB1 ZCWPW1 ZDHHC16 ZDHHC3 ZDHHC4 ZDHHC6 ZDHHC7 ZEB2 ZFC3H1 ZFHX3 ZFP1 ZFP36 ZFPL1 ZFPM2 ZFYVE21 ZFYVE26 ZHX2
ZHX3 ZIM2 ZKSCAN2 ZKSCAN3 ZKSCAN5 ZKSCAN7 ZKSCAN8 ZMAT2 ZMAT5 ZMYM1 ZMYM5 ZMYND15 ZMYND19 ZNF121 ZNF143 ZNF148 ZNF175 ZNF181 ZNF182 ZNF185 ZNF205 ZNF212 ZNF217 ZNF227 ZNF232
ZNF253 ZNF26 ZNF267 ZNF274 ZNF280C ZNF280D ZNF3 ZNF300 ZNF334 ZNF335 ZNF358 ZNF384 ZNF394 ZNF398 ZNF408 ZNF414 ZNF419 ZNF420 ZNF432 ZNF48 ZNF487 ZNF493 ZNF501 ZNF507 ZNF518A
ZNF519 ZNF561 ZNF567 ZNF569 ZNF570 ZNF573 ZNF580 ZNF581 ZNF596 ZNF609 ZNF623 ZNF630 ZNF669 ZNF670 ZNF670-ZNF695 ZNF678 ZNF680 ZNF687 ZNF688 ZNF689 ZNF706 ZNF710 ZNF718 ZNF77 ZNF771
ZNF777 ZNF785 ZNF789 ZNF79 ZNF790 ZNF80 ZNF804A ZNF813 ZNF821 ZNF823 ZNF827 ZNF850 ZNF878 ZNF92 ZNFX1 ZNHIT6 ZP1 ZRANB2 ZSCAN12 ZSCAN16 ZSCAN18 ZSCAN26 ZSCAN29 ZSCAN31 ZSWIM6
ZWILCH

Transcription factor: NFATC3 (nuclear factor of activated T cells 3)
